Transcription factor: NAC075 (AT4G29230) (part 1 of 2)
Species: Arabidopsis thaliana
Database: AGRIS AtRegNet

DAP-seq targets, PMID 27203113 (3773):
3xHMG-box1, 4CL5, A/N-InvB, A7, AAK6, AAP3, AAP4, AATP1, ABAP1, ABCA1, ABCA11, ABCA6, ABCB19, ABCB21, ABCB3, ABCB7, ABCC12, ABCC14, ABCE3, ABCG1, ABCG15, ABCG16, ABCG17, ABCG18, ABCG19,
ABCG23, ABCG33, ABCG38, ABCG4, ABCG8, ABCI14, ABO6, ACA9, ACAT2, ACBP1, ACBP2, ACLB-2, ACO2, ACOS5, ACS7, ACS8, ACT4, ADK, ADK1, AFB2, AFH1, AGAL2, AGL101, AGL105, AGL18,
AGL28, AGL38, AGL50, AGL67, AGL92, AGL95, AGL97, AGL99, AGO3, AGO7, AGP1, AGP19, AGP20, AGP5, AGT, AHP2, AIB, AK-HSDH I, AKR4C8, ALA1, ALDH22A1, ALDH2B4, ALDH3H1, ALE1, ALE2,
ALPHA DOX2, AMT1;2, AMY1, AMY3, ANAC087, ANNAT3, AO1, AOR, AOX1A, AP4.3A, APK2A, APK2B, APL, APS2, APTX, APX3, APX6, APY1, APY2, AR781, ARCK1, ARD3, ARF1, ARF11, ARF18,
ARF4, ARG1, ARI10, ARI11, ARI12, ARI13, ARI14, ARI16, ARI8, ARI9, ARK2, ARK3, ARL2, ARO3, ARP7, ASE2, ASL1, ASML2, ASPG1, AST91, ASY2, AT-HSFA5, AT1G01080, AT1G01130, AT1G01180,
AT1G01310, AT1G02020, AT1G02570, AT1G02630, AT1G02670, AT1G02700, AT1G03010, AT1G03070, AT1G03106, AT1G03260, AT1G03502, AT1G03515, AT1G03620, AT1G03670, AT1G04350, AT1G04650, AT1G04990, AT1G05040, AT1G05170, AT1G05320, AT1G05670, AT1G05675, AT1G05740, AT1G05894, AT1G05930,
AT1G05990, AT1G06148, AT1G06340, AT1G06560, AT1G06590, AT1G06860, AT1G07190, AT1G07500, AT1G07550, AT1G07850, AT1G08040, AT1G08120, AT1G08125, AT1G08310, AT1G08800, AT1G08890, AT1G09060, AT1G09176, AT1G09370, AT1G09410, AT1G09750, AT1G09812, AT1G09820, AT1G09870, AT1G09980,
AT1G10040, AT1G10050, AT1G10220, AT1G10340, AT1G10455, AT1G10610, AT1G10640, AT1G10650, AT1G10705, AT1G10880, AT1G11070, AT1G11090, AT1G11145, AT1G11300, AT1G11330, AT1G11362, AT1G11500, AT1G11660, AT1G11765, AT1G11810, AT1G11850, AT1G12080, AT1G12211, AT1G12230, AT1G12244,
AT1G12790, AT1G12850, AT1G12938, AT1G13040, AT1G13200, AT1G13310, AT1G13410, AT1G13480, AT1G13485, AT1G13490, AT1G13630, AT1G13670, AT1G13930, AT1G14210, AT1G14220, AT1G14300, AT1G14580, AT1G14686, AT1G14710, AT1G14770, AT1G14780, AT1G15190, AT1G15240, AT1G15290, AT1G15385,
AT1G15410, AT1G15670, AT1G15730, AT1G15760, AT1G15790, AT1G15970, AT1G16170, AT1G16270, AT1G16480, AT1G16560, AT1G16600, AT1G16680, AT1G16740, AT1G16750, AT1G16905, AT1G16950, AT1G16960, AT1G17010, AT1G17200, AT1G17345, AT1G17360, AT1G17400, AT1G17410, AT1G17430, AT1G17495,
AT1G17680, AT1G17780, AT1G18130, AT1G18485, AT1G18550, AT1G18910, AT1G18960, AT1G19260, AT1G19320, AT1G19410, AT1G19485, AT1G19540, AT1G19560, AT1G19835, AT1G19840, AT1G20120, AT1G20180, AT1G20210, AT1G20810, AT1G20920, AT1G20925, AT1G21000, AT1G21070, AT1G21290, AT1G21470,
AT1G21480, AT1G21528, AT1G21540, AT1G21560, AT1G22080, AT1G22160, AT1G22170, AT1G22200, AT1G22230, AT1G22570, AT1G22670, AT1G22700, AT1G23000, AT1G23149, AT1G23150, AT1G23200, AT1G23270, AT1G23390, AT1G23510, AT1G23520, AT1G23570, AT1G23600, AT1G23710, AT1G23770, AT1G23830,
AT1G24140, AT1G24200, AT1G24220, AT1G24310, AT1G24320, AT1G24640, AT1G25240, AT1G25300, AT1G25390, AT1G25480, AT1G25520, AT1G25550, AT1G25570, AT1G26140, AT1G26270, AT1G26320, AT1G26390, AT1G26410, AT1G26450, AT1G26500, AT1G26640, AT1G26730, AT1G26970, AT1G27050, AT1G27285,
AT1G27461, AT1G27690, AT1G27710, AT1G27890, AT1G27930, AT1G27990, AT1G28020, AT1G28030, AT1G28080, AT1G28100, AT1G28180, AT1G28410, AT1G28570, AT1G28630, AT1G28640, AT1G28650, AT1G28690, AT1G28700, AT1G28720, AT1G29025, AT1G29080, AT1G29090, AT1G29140, AT1G29290, AT1G29418,
AT1G29465, AT1G29475, AT1G29660, AT1G29700, AT1G29715, AT1G29720, AT1G29740, AT1G30050, AT1G30190, AT1G30320, AT1G30340, AT1G30710, AT1G30755, AT1G30780, AT1G30830, AT1G30845, AT1G30910, AT1G31300, AT1G31390, AT1G31490, AT1G31530, AT1G31550, AT1G31720, AT1G31730, AT1G31780,
AT1G31870, AT1G31920, AT1G31935, AT1G32090, AT1G32120, AT1G32190, AT1G32250, AT1G32470, AT1G32530, AT1G32570, AT1G32880, AT1G32910, AT1G32920, AT1G32975, AT1G32980, AT1G33030, AT1G33250, AT1G33290, AT1G33440, AT1G33610, AT1G33680, AT1G33700, AT1G33710, AT1G33740, AT1G33820,
AT1G33840, AT1G33970, AT1G34050, AT1G34095, AT1G34100, AT1G34420, AT1G34500, AT1G34520, AT1G34530, AT1G34575, AT1G34680, AT1G34842, AT1G35200, AT1G35350, AT1G35375, AT1G35420, AT1G35430, AT1G35465, AT1G35535, AT1G35660, AT1G36010, AT1G36070, AT1G36110, AT1G36380, AT1G36495,
AT1G36720, AT1G40470, AT1G41730, AT1G41770, AT1G42240, AT1G42490, AT1G43010, AT1G43030, AT1G43040, AT1G43140, AT1G43444, AT1G43580, AT1G43775, AT1G43895, AT1G43900, AT1G43910, AT1G44125, AT1G44707, AT1G44830, AT1G44960, AT1G45063, AT1G45688, AT1G47495, AT1G47530, AT1G47610,
AT1G47940, AT1G48080, AT1G48405, AT1G48490, AT1G48820, AT1G48870, AT1G48960, AT1G49010, AT1G49110, AT1G49210, AT1G49220, AT1G49250, AT1G49350, AT1G49450, AT1G49650, AT1G49750, AT1G49832, AT1G49980, AT1G50080, AT1G50390, AT1G50680, AT1G51000, AT1G51055, AT1G51120, AT1G51350,
AT1G51410, AT1G51440, AT1G51620, AT1G51790, AT1G51802, AT1G51840, AT1G51850, AT1G51890, AT1G51970, AT1G52190, AT1G52210, AT1G52315, AT1G52415, AT1G52430, AT1G52440, AT1G52450, AT1G52560, AT1G52565, AT1G52610, AT1G52750, AT1G52780, AT1G52800, AT1G52820, AT1G53010, AT1G53039,
AT1G53050, AT1G53180, AT1G53290, AT1G53330, AT1G53543, AT1G53550, AT1G53705, AT1G53820, AT1G53980, AT1G54220, AT1G54230, AT1G54280, AT1G54460, AT1G54550, AT1G54600, AT1G54770, AT1G54955, AT1G55030, AT1G55070, AT1G55210, AT1G55265, AT1G55290, AT1G55550, AT1G55604, AT1G55880,
AT1G56040, AT1G56080, AT1G56100, AT1G56220, AT1G56230, AT1G56310, AT1G56380, AT1G56470, AT1G56490, AT1G56540, AT1G56612, AT1G56710, AT1G57765, AT1G57790, AT1G58007, AT1G58050, AT1G58120, AT1G58122, AT1G58643, AT1G59453, AT1G59550, AT1G59740, AT1G60010, AT1G60160, AT1G60240,
AT1G60330, AT1G60460, AT1G61180, AT1G61460, AT1G61575, AT1G61610, AT1G61650, AT1G61660, AT1G61760, AT1G61880, AT1G62020, AT1G62095, AT1G62130, AT1G62320, AT1G62420, AT1G62480, AT1G62520, AT1G62550, AT1G62660, AT1G62680, AT1G62780, AT1G62820, AT1G62880, AT1G62950, AT1G63100,
AT1G63300, AT1G63340, AT1G63490, AT1G63530, AT1G63600, AT1G63750, AT1G63835, AT1G63870, AT1G63880, AT1G63980, AT1G64020, AT1G64065, AT1G64107, AT1G64330, AT1G64540, AT1G64620, AT1G64800, AT1G64830, AT1G64850, AT1G64880, AT1G65010, AT1G65130, AT1G65140, AT1G65160, AT1G65170,
AT1G65560, AT1G66010, AT1G66090, AT1G66110, AT1G66130, AT1G66180, AT1G66210, AT1G66660, AT1G66710, AT1G66780, AT1G66810, AT1G66820, AT1G66920, AT1G67035, AT1G67190, AT1G67240, AT1G67270, AT1G67328, AT1G67365, AT1G67470, AT1G67510, AT1G67520, AT1G67570, AT1G67645, AT1G67855,
AT1G67856, AT1G67900, AT1G68200, AT1G68220, AT1G68300, AT1G68410, AT1G68730, AT1G68820, AT1G68905, AT1G68930, AT1G68980, AT1G69030, AT1G69090, AT1G69110, AT1G69160, AT1G69485, AT1G69510, AT1G69580, AT1G69680, AT1G69860, AT1G70000, AT1G70030, AT1G70120, AT1G70130, AT1G70200,
AT1G70360, AT1G70400, AT1G70550, AT1G70740, AT1G70820, AT1G71015, AT1G71180, AT1G71320, AT1G71370, AT1G71690, AT1G71980, AT1G72010, AT1G72100, AT1G72180, AT1G72270, AT1G72460, AT1G72490, AT1G72800, AT1G73160, AT1G73320, AT1G73340, AT1G73600, AT1G73750, AT1G73810, AT1G73850,
AT1G74360, AT1G74370, AT1G74390, AT1G74410, AT1G74448, AT1G74680, AT1G74830, AT1G74940, AT1G75090, AT1G75180, AT1G75260, AT1G75460, AT1G75590, AT1G75610, AT1G75640, AT1G75860, AT1G76250, AT1G76290, AT1G76460, AT1G76620, AT1G76705, AT1G76810, AT1G76870, AT1G76940, AT1G77020,
AT1G77095, AT1G77260, AT1G77550, AT1G77660, AT1G77746, AT1G77770, AT1G77930, AT1G77932, AT1G77992, AT1G78010, AT1G78070, AT1G78110, AT1G78150, AT1G78400, AT1G78840, AT1G78880, AT1G78882, AT1G78990, AT1G79030, AT1G79120, AT1G79190, AT1G79620, AT1G79640, AT1G79950, AT1G80140,
AT1G80380, AT1G80440, AT1G80540, AT1G80580, AT1G80620, AT2G01008, AT2G01010, AT2G01023, AT2G01275, AT2G01870, AT2G01920, AT2G02050, AT2G02660, AT2G02770, AT2G02890, AT2G02900, AT2G03200, AT2G03380, AT2G03410, AT2G03490, AT2G03500, AT2G03505, AT2G04100, AT2G04260, AT2G04380,
AT2G04520, AT2G04790, AT2G05060, AT2G05115, AT2G05120, AT2G05160, AT2G05260, AT2G05280, AT2G05320, AT2G05500, AT2G05610, AT2G05812, AT2G06080, AT2G06180, AT2G06860, AT2G06908, AT2G06950, AT2G07150, AT2G07213, AT2G07550, AT2G07590, AT2G07660, AT2G07720, AT2G08986, AT2G10265,
AT2G10530, AT2G10610, AT2G10710, AT2G10790, AT2G10810, AT2G10820, AT2G11190, AT2G11230, AT2G11235, AT2G11640, AT2G11778, AT2G11950, AT2G12646, AT2G13080, AT2G13240, AT2G13274, AT2G13460, AT2G13700, AT2G13830, AT2G13920, AT2G14180, AT2G14190, AT2G14200, AT2G14430, AT2G14500,
AT2G14535, AT2G14570, AT2G14730, AT2G15160, AT2G15325, AT2G15440, AT2G15640, AT2G15760, AT2G15900, AT2G16210, AT2G16380, AT2G16385, AT2G16660, AT2G16668, AT2G16710, AT2G16730, AT2G16895, AT2G17030, AT2G17160, AT2G17600, AT2G17680, AT2G17723, AT2G18140, AT2G18180, AT2G18190,
AT2G18193, AT2G18330, AT2G18465, AT2G18540, AT2G18721, AT2G18900, AT2G19180, AT2G19220, AT2G19290, AT2G19540, AT2G19890, AT2G19920, AT2G20030, AT2G20270, AT2G20625, AT2G20720, AT2G21080, AT2G21230, AT2G21350, AT2G21430, AT2G21510, AT2G21520, AT2G21530, AT2G21560, AT2G21580,
AT2G21680, AT2G21780, AT2G21820, AT2G21840, AT2G21980, AT2G22420, AT2G22530, AT2G22620, AT2G22650, AT2G22790, AT2G23300, AT2G23400, AT2G23520, AT2G23755, AT2G23830, AT2G24080, AT2G24110, AT2G24140, AT2G24240, AT2G24280, AT2G24310, AT2G24340, AT2G24460, AT2G24530, AT2G24550,
AT2G24650, AT2G24670, AT2G24700, AT2G24791, AT2G25130, AT2G25185, AT2G25190, AT2G25220, AT2G25305, AT2G25360, AT2G25370, AT2G25380, AT2G25530, AT2G25605, AT2G25730, AT2G26440, AT2G26450, AT2G26490, AT2G26690, AT2G26695, AT2G26780, AT2G26790, AT2G26850, AT2G27320, AT2G27430,
AT2G27520, AT2G27630, AT2G27680, AT2G27730, AT2G27790, AT2G28085, AT2G28150, AT2G28270, AT2G28315, AT2G28390, AT2G28580, AT2G28590, AT2G28690, AT2G28720, AT2G28790, AT2G29010, AT2G29150, AT2G29250, AT2G29300, AT2G29310, AT2G29590, AT2G29620, AT2G29660, AT2G29780, AT2G29790,
AT2G29930, AT2G29970, AT2G30060, AT2G30090, AT2G30105, AT2G30270, AT2G30380, AT2G30430, AT2G30505, AT2G30550, AT2G30560, AT2G30600, AT2G30660, AT2G30830, AT2G31460, AT2G31560, AT2G32020, AT2G32130, AT2G32140, AT2G32235, AT2G32315, AT2G32350, AT2G32750, AT2G32970, AT2G33006,
AT2G33090, AT2G33160, AT2G33180, AT2G33200, AT2G33320, AT2G33420, AT2G33680, AT2G33710, AT2G33847, AT2G33855, AT2G34000, AT2G34020, AT2G34150, AT2G34240, AT2G34270, AT2G34320, AT2G34330, AT2G34530, AT2G34610, AT2G34700, AT2G34810, AT2G34930, AT2G35380, AT2G35382, AT2G35430,
AT2G35585, AT2G35615, AT2G35680, AT2G35880, AT2G35900, AT2G35945, AT2G36240, AT2G36261, AT2G36355, AT2G36650, AT2G36700, AT2G36916, AT2G36920, AT2G37000, AT2G37150, AT2G37370, AT2G37730, AT2G37750, AT2G37980, AT2G38010, AT2G38100, AT2G38250, AT2G38350, AT2G38500, AT2G38570,
AT2G38580, AT2G38900, AT2G39100, AT2G39710, AT2G39855, AT2G39870, AT2G40116, AT2G40130, AT2G40205, AT2G40270, AT2G40350, AT2G40390, AT2G40400, AT2G40430, AT2G40450, AT2G40590, AT2G40620, AT2G40630, AT2G40680, AT2G40765, AT2G40815, AT2G40910, AT2G41150, AT2G41225, AT2G41610,
AT2G41620, AT2G41780, AT2G41970, AT2G42150, AT2G42247, AT2G42470, AT2G42480, AT2G42550, AT2G42560, AT2G42730, AT2G42835, AT2G42900, AT2G42930, AT2G43120, AT2G43180, AT2G43700, AT2G43745, AT2G43865, AT2G43880, AT2G43890, AT2G43960, AT2G44010, AT2G44020, AT2G44130, AT2G44200,
AT2G44220, AT2G44230, AT2G44260, AT2G44370, AT2G44580, AT2G44930, AT2G44940, AT2G45380, AT2G45460, AT2G45530, AT2G45720, AT2G45730, AT2G46140, AT2G46170, AT2G46493, AT2G46940, AT2G47340, AT2G47560, AT2G47670, AT2G47820, AT2G47970, AT2G48060, AT3G01030, AT3G01085, AT3G01300,
AT3G01319, AT3G01350, AT3G01472, AT3G01490, AT3G01513, AT3G01660, AT3G01690, AT3G01880, AT3G01920, AT3G02030, AT3G02080, AT3G02125, AT3G02360, AT3G02370, AT3G02400, AT3G02650, AT3G03000, AT3G03290, AT3G03510, AT3G03790, AT3G03920, AT3G04200, AT3G04210, AT3G04220, AT3G04560,
AT3G05130, AT3G05150, AT3G05220, AT3G05260, AT3G05320, AT3G05350, AT3G05390, AT3G05460, AT3G05540, AT3G05602, AT3G05640, AT3G05770, AT3G05830, AT3G06090, AT3G06200, AT3G06240, AT3G06280, AT3G06390, AT3G06460, AT3G06530, AT3G06950, AT3G06990, AT3G07000, AT3G07230, AT3G07510,
AT3G07570, AT3G07620, AT3G07760, AT3G07810, AT3G07860, AT3G08600, AT3G08680, AT3G08943, AT3G08960, AT3G09020, AT3G09130, AT3G09162, AT3G09375, AT3G09550, AT3G09690, AT3G09760, AT3G09830, AT3G09915, AT3G10310, AT3G10320, AT3G10540, AT3G10590, AT3G10790, AT3G10840, AT3G10910,
AT3G10912, AT3G10986, AT3G11070, AT3G11180, AT3G11280, AT3G11300, AT3G11320, AT3G11350, AT3G11380, AT3G11405, AT3G11415, AT3G11490, AT3G11510, AT3G11580, AT3G11600, AT3G11673, AT3G11770, AT3G11960, AT3G12020, AT3G12190, AT3G12420, AT3G12545, AT3G12850, AT3G12915, AT3G13000,
AT3G13010, AT3G13205, AT3G13225, AT3G13228, AT3G13432, AT3G13590, AT3G13600, AT3G13690, AT3G13700, AT3G13800, AT3G13830, AT3G13898, AT3G13980, AT3G14280, AT3G14340, AT3G14452, AT3G14710, AT3G14970, AT3G15040, AT3G15220, AT3G15240, AT3G15330, AT3G15430, AT3G15518, AT3G15640,
AT3G15700, AT3G15860, AT3G15960, AT3G16160, AT3G16175, AT3G16180, AT3G16370, AT3G16600, AT3G16780, AT3G16800, AT3G16850, AT3G16880, AT3G17080, AT3G17110, AT3G17265, AT3G17480, AT3G17520, AT3G17675, AT3G17890, AT3G18050, AT3G18180, AT3G18670, AT3G18770, AT3G18840, AT3G18900,
AT3G18950, AT3G19120, AT3G19240, AT3G19300, AT3G19320, AT3G19360, AT3G19370, AT3G19410, AT3G19430, AT3G19460, AT3G19480, AT3G19508, AT3G19595, AT3G19615, AT3G19620, AT3G20160, AT3G20200, AT3G20220, AT3G20350, AT3G20640, AT3G20720, AT3G20730, AT3G20850, AT3G20890, AT3G20980,
AT3G20990, AT3G21040, AT3G21310, AT3G21340, AT3G21570, AT3G21600, AT3G21660, AT3G21690, AT3G22133, AT3G22150, AT3G22180, AT3G22410, AT3G22440, AT3G22560, AT3G22700, AT3G22723, AT3G22800, AT3G22961, AT3G23190, AT3G23300, AT3G23420, AT3G23480, AT3G23540, AT3G23660, AT3G23740,
AT3G24100, AT3G24120, AT3G24240, AT3G24250, AT3G24460, AT3G24465, AT3G24542, AT3G24680, AT3G24690, AT3G24710, AT3G24730, AT3G24850, AT3G25485, AT3G25510, AT3G25550, AT3G25590, AT3G25610, AT3G25840, AT3G26010, AT3G26080, AT3G26240, AT3G26250, AT3G26510, AT3G26742, AT3G26782,
AT3G26805, AT3G27050, AT3G27110, AT3G27630, AT3G27770, AT3G27865, AT3G27950, AT3G28155, AT3G28216, AT3G28315, AT3G28370, AT3G28412, AT3G28420, AT3G28510, AT3G28560, AT3G28780, AT3G28855, AT3G28900, AT3G28980, AT3G29050, AT3G29077, AT3G29300, AT3G29480, AT3G29520, AT3G29710,
AT3G29783, AT3G29800, AT3G30330, AT3G30727, AT3G30740, AT3G30770, AT3G30790, AT3G30812, AT3G30834, AT3G30841, AT3G30849, AT3G30885, AT3G31358, AT3G32050, AT3G32383, AT3G32930, AT3G33055, AT3G33058, AT3G33070, AT3G33175, AT3G41761, AT3G41979, AT3G42090, AT3G42160, AT3G42313,
AT3G42430, AT3G42460, AT3G42542, AT3G42800, AT3G42886, AT3G42890, AT3G43090, AT3G43130, AT3G43358, AT3G43431, AT3G43726, AT3G43760, AT3G43770, AT3G43850, AT3G43970, AT3G44005, AT3G44060, AT3G44091, AT3G44240, AT3G44280, AT3G44400, AT3G44590, AT3G44640, AT3G44713, AT3G44755,
AT3G44760, AT3G44770, AT3G44810, AT3G44970, AT3G45220, AT3G45390, AT3G45400, AT3G45440, AT3G45470, AT3G45480, AT3G45570, AT3G45630, AT3G45730, AT3G46070, AT3G46170, AT3G46183, AT3G46260, AT3G46360, AT3G46500, AT3G46540, AT3G46710, AT3G46720, AT3G46760, AT3G46870, AT3G46890,
AT3G46930, AT3G47000, AT3G47050, AT3G47330, AT3G47540, AT3G47570, AT3G47590, AT3G47630, AT3G47670, AT3G47940, AT3G47980, AT3G48120, AT3G48209, AT3G48220, AT3G48450, AT3G48760, AT3G48770, AT3G48830, AT3G48960, AT3G49070, AT3G49115, AT3G49220, AT3G49310, AT3G49410, AT3G49510,
AT3G49520, AT3G49551, AT3G50030, AT3G50150, AT3G50230, AT3G50270, AT3G50280, AT3G50295, AT3G50300, AT3G50390, AT3G50560, AT3G50580, AT3G50674, AT3G50710, AT3G50880, AT3G51050, AT3G51265, AT3G51325, AT3G51470, AT3G51570, AT3G51580, AT3G51670, AT3G51760, AT3G51940, AT3G52110,
AT3G52230, AT3G52350, AT3G52700, AT3G52980, AT3G53010, AT3G53040, AT3G53190, AT3G53235, AT3G53330, AT3G53400, AT3G53402, AT3G53490, AT3G53550, AT3G53600, AT3G53640, AT3G53830, AT3G53840, AT3G54000, AT3G54070, AT3G54100, AT3G54390, AT3G54790, AT3G54804, AT3G55020, AT3G55180,
AT3G55550, AT3G55710, AT3G55810, AT3G55860, AT3G55920, AT3G55930, AT3G56080, AT3G56310, AT3G56360, AT3G56370, AT3G56408, AT3G56480, AT3G56520, AT3G56760, AT3G56810, AT3G56870, AT3G56920, AT3G57020, AT3G57400, AT3G57630, AT3G57850, AT3G57930, AT3G57970, AT3G58020, AT3G58210,
AT3G58230, AT3G58260, AT3G58270, AT3G58310, AT3G58420, AT3G58430, AT3G58730, AT3G58877, AT3G58960, AT3G59000, AT3G59240, AT3G59250, AT3G59260, AT3G59270, AT3G59300, AT3G59440, AT3G59450, AT3G59870, AT3G60080, AT3G60090, AT3G60340, AT3G60420, AT3G60580, AT3G60680, AT3G60972,
AT3G61035, AT3G61170, AT3G61300, AT3G61310, AT3G61400, AT3G61420, AT3G61610, AT3G61680, AT3G61720, AT3G61947, AT3G61962, AT3G62070, AT3G62180, AT3G62310, AT3G62380, AT3G62529, AT3G62570, AT3G62620, AT3G62630, AT3G62850, AT3G62920, AT3G63020, AT3G63040, AT3G63220, AT3G63230,
AT3G63290, AT3G63450, AT4G00225, AT4G00300, AT4G00315, AT4G00525, AT4G00600, AT4G00780, AT4G00870, AT4G00872, AT4G01150, AT4G01180, AT4G01230, AT4G01260, AT4G01380, AT4G01390, AT4G01460, AT4G01490, AT4G01535, AT4G01570, AT4G02090, AT4G02140, AT4G02170, AT4G02480, AT4G02530,
AT4G02650, AT4G02715, AT4G02880, AT4G03030, AT4G03063, AT4G03200, AT4G03220, AT4G03290, AT4G03364, AT4G03450, AT4G03470, AT4G03600, AT4G04190, AT4G04316, AT4G04404, AT4G04480, AT4G04547, AT4G04680, AT4G04690, AT4G04972, AT4G04980, AT4G05170, AT4G05260, AT4G05470, AT4G05494,
AT4G05495, AT4G05502, AT4G05592, AT4G05594, AT4G06548, AT4G06631, AT4G06633, AT4G06646, AT4G06648, AT4G06682, AT4G06700, AT4G06702, AT4G06708, AT4G06710, AT4G06748, AT4G06752, AT4G07339, AT4G07454, AT4G07720, AT4G07770, AT4G08032, AT4G08095, AT4G08135, AT4G08160, AT4G08220,
AT4G08280, AT4G08370, AT4G08400, AT4G08550, AT4G08570, AT4G08640, AT4G08740, AT4G08910, AT4G09090, AT4G09120, AT4G09130, AT4G09150, AT4G09300, AT4G09340, AT4G09640, AT4G09810, AT4G09870, AT4G09940, AT4G09950, AT4G09965, AT4G10060, AT4G10320, AT4G10390, AT4G10420, AT4G10465,
AT4G10490, AT4G10613, AT4G10720, AT4G10780, AT4G10820, AT4G10910, AT4G10925, AT4G11000, AT4G11610, AT4G11655, AT4G11690, AT4G11730, AT4G11810, AT4G12100, AT4G12160, AT4G12290, AT4G12360, AT4G12432, AT4G12450, AT4G12600, AT4G12950, AT4G12990, AT4G13320, AT4G13590, AT4G13615
